# regulation of respiratory burst involved in inflammatory response

Organism: Mus musculus
Source: Gene Ontology annotations
Aspect: biological process
Evidence codes: IEA electronic annotation; ISO sequence orthology; NAS non-traceable author statement

Any process that modulates the rate, frequency or extent of a phase of elevated metabolic activity, during which oxygen consumption increases made as a defense response ; this leads to the production, by an NADH dependent system, of hydrogen peroxide (H2O2), superoxide anions and hydroxyl radicals.

Genes annotated directly (2):
- Ncf1 (neutrophil cytosolic factor 1): involved in, ISO; IEA
- S100a9 (S100 calcium binding protein A9 (calgranulin B)): involved in, NAS PMID:23123827

Complexes and other annotated entities (1):
- S100A9 complex: involved in, NAS PMID:23123827

Further genes annotated to more specific terms (7):
Ins1, Ins2, Dusp10, Grn, Lbp, Rps19, Slamf8

Identifier: GO:0060264
Parent terms: is a regulation of immune effector process; is a regulation of innate immune response; is a regulation of inflammatory response; is a regulation of multicellular organismal process; is a regulation of respiratory burst
Regulates: regulates respiratory burst involved in inflammatory response
Child terms with annotated genes: positive regulation of respiratory burst involved in inflammatory response (2); negative regulation of respiratory burst involved in inflammatory response (6)
